Organism: Homo sapiens
Source: miEAA, NPInter mature

microRNAs (6):
hsa-miR-154-3p, hsa-miR-217-5p, hsa-miR-371a-3p, hsa-miR-376a-3p, hsa-miR-376b-3p, hsa-miR-487a-3p

microRNA set: NONHSAG042477
